Organism: Danio rerio
Source: Gene Ontology annotations
Aspect: biological process
Evidence codes: IBA biological aspect of ancestor; IEA electronic annotation

Genes annotated directly (2):
- cox15 (cytochrome c oxidase assembly factor COX15): involved in, IEA; IBA
- cox10: involved in, IBA; IEA

GO term: heme A biosynthetic process
The chemical reactions and pathways resulting in the formation of heme A, a derivative of heme found in cytochrome aa3.
Identifier: GO:0006784
Synonyms: haem A biosynthesis; haem A biosynthetic process; heme A anabolism; heme A biosynthesis; heme A formation; heme A synthesis
Parent terms: is a heme biosynthetic process
